Organism: Mus musculus
Source: Gene Ontology annotations
Aspect: biological process
Evidence codes: IBA biological aspect of ancestor; IDA direct assay; IEA electronic annotation; IMP mutant phenotype; ISO sequence orthology; ISS sequence or structural similarity; NAS non-traceable author statement

Genes annotated directly (25):
- Sf3b1 (splicing factor 3b, subunit 1): involved in, NAS PMID:23555303
- Baz1b (bromodomain adjacent to zinc finger domain, 1B): involved in, NAS PMID:23555303
- Smarca5 (SNF2 related chromatin remodeling ATPase 5): involved in, NAS PMID:23555303
- Atf4 (activating transcription factor 4): involved in, IEA; ISO
- Ubtfl1: involved in, IBA
- Phf8 (PHD finger protein 8): involved in, ISS; IEA; ISO
- Ubtf: involved in, IDA PMID:20168301; IBA
- Mybbp1a (MYB binding protein (P160) 1a): involved in, NAS PMID:23555303
- Rasl11a (RAS-like, family 11, member A): involved in, IDA PMID:20168301
- Wdr75 (WD repeat domain 75): involved in, IEA; IBA; ISO
- Lyar (Ly1 antibody reactive clone): involved in, IEA; ISO
- Bnc1 (basonuclin zinc finger protein 1): involved in, ISO
- Dhx33 (DEAH-box helicase 33): involved in, IDA PMID:21930779; IBA; IEA; ISO
- Eif2ak3 (eukaryotic translation initiation factor 2 alpha kinase 3): involved in, IMP (happens during cellular response to glucose starvation; has input Atf4) PMID:22915762; ISO
- Sirt7 (sirtuin 7): involved in, ISS; IEA; ISO
- Erbb2 (erb-b2 receptor tyrosine kinase 2): involved in, ISS; IEA; ISO
- Wdr43 (WD repeat domain 43): involved in, IEA; ISO
- Actr6 (ARP6 actin-related protein 6): involved in, ISS
- Myo1c (myosin IC): involved in, NAS PMID:23555303
- Utp15 (UTP15 small subunit processome component): involved in, IBA; IEA; ISO
- Heatr1 (HEAT repeat containing 1): involved in, IBA; IEA; ISO
- Dek (DEK proto-oncogene): involved in, NAS PMID:23555303
- Ppp1r15a (protein phosphatase 1, regulatory subunit 15A): involved in, IDA (has input Cdkn1a) PMID:14635196
- Ercc6 (excision repair cross-complementing rodent repair deficiency, complementation group 6): involved in, NAS PMID:23555303
- Ddx21 (DExD box helicase 21): involved in, NAS PMID:23555303

Complexes and other annotated entities (1):
- B-WICH chromatin remodelling complex: involved in, NAS PMID:23555303

Further genes annotated to more specific terms (10):
Ddx11, Ippk, Mars1, Mtor, Nol11, Nucleolin, Pih1d1, Pwp1, Smarca4, Smarcb1

GO term: positive regulation of transcription by RNA polymerase I
Any process that activates or increases the frequency, rate or extent of transcription mediated by RNA polymerase I.
Identifier: GO:0045943
Synonyms: positive regulation of transcription from Pol I promoter; positive regulation of transcription from RNA polymerase I promoter; up regulation of transcription from RNA polymerase I promoter; up-regulation of transcription from RNA polymerase I promoter; upregulation of transcription from RNA polymerase I promoter
Parent terms: is a regulation of transcription by RNA polymerase I; is a positive regulation of DNA-templated transcription
Regulates: positively regulates transcription by RNA polymerase I
Child terms with annotated genes: positive regulation of transcription of nucleolar large rRNA by RNA polymerase I (11)
